Vegetative_stage
Homo sapiens, Enrichr library Jensen TISSUES

Set type: genes or proteins expressed in a tissue or cell type
Resource: http://tissues.jensenlab.org/

Genes (27):
- PAICS (phosphoribosylaminoimidazole carboxylase and phosphoribosylaminoimidazolesuccinocarboxamide synthase)
- EIF3B (eukaryotic translation initiation factor 3 subunit B)
- PSG1 (pregnancy specific beta-1-glycoprotein 1)
- TAAR8 (trace amine associated receptor 8)
- EIF3I (eukaryotic translation initiation factor 3 subunit I)
- WFDC12 (WAP four-disulfide core domain 12)
- EIF3M (eukaryotic translation initiation factor 3 subunit M)
- EIF3L (eukaryotic translation initiation factor 3 subunit L)
- EIF3F (eukaryotic translation initiation factor 3 subunit F)
- EIF3D (eukaryotic translation initiation factor 3 subunit D)
- FAS-AS1 (FAS antisense RNA 1)
- EIF3K (eukaryotic translation initiation factor 3 subunit K)
- ZBTB25 (zinc finger and BTB domain containing 25)
- SUGP1 (SURP and G-patch domain containing 1)
- PPP3R2 (protein phosphatase 3 regulatory subunit B, beta)
- EIF3G (eukaryotic translation initiation factor 3 subunit G)
- EIF3E (eukaryotic translation initiation factor 3 subunit E)
- EEF1G (eukaryotic translation elongation factor 1 gamma)
- EIF6 (eukaryotic translation initiation factor 6)
- CHP1 (calcineurin like EF-hand protein 1)
- RBM5 (RNA binding motif protein 5)
- RPL14 (ribosomal protein L14)
- IDI1 (isopentenyl-diphosphate delta isomerase 1)
- ABI3 (ABI family member 3)
- EIF3C (eukaryotic translation initiation factor 3 subunit C)
- EIF3H (eukaryotic translation initiation factor 3 subunit H)
- MTX2 (metaxin 2)
